RELB (RELB proto-oncogene, NF-kB subunit) (part 2 of 6)
Homo sapiens, GTRD 20.06

Method: at least one ChIP-seq meta-cluster of the factor in the promoter, -1000 to +100 bp from the transcription start site

Bound genes, continued:
RBM15, ANKRD33B, ACAT1, ENSG00000258704, MIR4522, ENSG00000236277, KDELR2, BTAF1, CYP27A1, SANBR, ZNF225, LEF1-AS1, L1CAM, OXR1, ENSG00000271499, EMC1, PTCD1, MED29, ZNF17, SS18, ZSCAN20, PRKDC, ENSG00000278813, MAPKAPK5, ENSG00000269737,
SMIM14-DT, RNU7-133P, OR7E162P, RPL10, NTMT1, LEF1, SETX, ANXA6, SHH, ENSG00000279689, ATP6V0CP3, SH3YL1, NDUFA3, ANXA3, CHMP2A, RPL27A, AKIP1, COG1, ENSG00000232104, HEATR5A-DT, CIB1, SEC22A, ADAMTSL5, ZNF331, STAM-DT,
POLH, POLN, ACP6, RFX5, ENSG00000273345, ABCA6, PPP3R1, ZNF724, EIF2D, RIOX2, IDI2-AS1, TXNDC15, RAB11FIP3, TNRC6B, ENSG00000230138, MYO18A, SLC38A10, WDR54, ACSL3, STXBP5-AS1, NEK2, SPEF2, GMDS-DT, GID4, SLAMF7,
CBFA2T2, MIR4434, CTH, SLC1A5, ENSG00000262801, A1BG-AS1, ANKRD20A5P, RHOB, ENSG00000259242, MAN1B1-DT, YIPF2, SP110, SLC27A5, ASB10, ZNF702P, FA2H, PIGS, CDH12, MAPK8IP3-AS1, RPL37P20, OSTF1, C9orf163, MLLT1, H4C11, MRPS24,
AQP11, CDK11B, AC015802.5, SLC39A9, ENSG00000279474, LOC100421074, PPIG, GRB7, DNAAF4-CCPG1, BDNF, ENSG00000233713, ETNK1, AC145285.6, AFF4, SMPD2, AP000356.1, TULP3, DBF4B, ENSG00000272734, RPL21P36, CC2D2B, TUBB4BP1, PRKCSH, HNRNPA2B1, ENSG00000260488,
FAM114A1, UBE2G1, ZNF891, HTATIP2, TGIF1, LOC105374796, AC231533.1, GCFC2, NHSL1, LINC01271, CD101, MTERF1, ARHGAP1, VPS16, SP4, YY1AP1, ENSG00000233626, BFAR, AC128709.1, AL080276.2, IRAK4, PDCD6IP, ARHGAP22, RENBP, AL357054.4,
ENSG00000255508, POLD4, EIF4EBP3, VPS54, MBTD1, ENSG00000224321, SON, NCAPH2, AKR1B15, UBE3B, L3MBTL2, ENSG00000266802, GNA15, H1-0, PKM, MDK, QRICH1, RBAK-RBAKDN, ADAMTSL2, DNTTIP2, RP9, GCK, NT5DC2, ENSG00000254199, RUSC1-AS1,
OTUB2, GNB1-DT, ALG10, PGD, PTP4A2, AC004053.1, SRPRA, ENSG00000257830, ENSG00000273596, SPC25, FBXO31, APLF, HSPB6, DOT1L, CAPS2, RAB40B, ENSG00000269038, EGLN2, ENSG00000279889, GTF2A2, GNG3, TSEN34, ARPC2, NCAPD2, POLR3GL,
HDAC4-AS1, AFF1, MPP4, C17orf67, MAFG, RBMX, CDC37, ENTPD6, ACADSB, SEC24C, CDK5, AGBL5-AS1, RPP30, VTI1B, XPOT, LOC101930028, PLEKHB2, RHBDD3, RREB1, ENSG00000268858, MORN3, ENSG00000263212, PRDM4, AP001412.1, ENSG00000238018,
ENSG00000260007, CIMIP5, IDH3A, ENSG00000235214, CDON, DDX60, EFNA3, TRIM5, SIAH2, ROBO3, SCML4, AP000350.5, DRGX, ENSG00000215296, AP001042.2, DCTN5, GALNT8, RBIS, LINC00928, UBR2, OARD1, ENSG00000244153, MIR4425, ENSG00000223473, GSTM2,
GGA1, HNRNPA1, FBN1, AC245052.1, LRCH3, ORAI2, CLIP2, COLCA1, STRN3, LYPLA2, DDX47, TEDC1, RPS4X, TNPO3, TJAP1, ERGIC3, ATP6V1G2, ENSG00000247199, CHCHD5, ENSG00000255121, AC073314.1, MAMDC2-AS1, ENSG00000240216, RRAGC, C10orf95-AS1,
MAPKAPK3, EFCAB5, ACRBP, DNA2, TYW2, CSTF3-DT, CLK2, UTP25, USP28, PRKCH-AS1, IER3IP1, SIGIRR, ADAM22, Z99572.1, INSIG2, METTL16, MIR9-1, ENSG00000260170, AL590787.1, NPHP1, GTF3C2, SNHG4, ATP5MFP1, PJVK, ZNF808,
NCAM2, TFAM, DYNLT1, TEDC2, LMBR1, CXCL3, NNMT, NEK5, ASB13, TTYH3, NPEPPS, ENTPD4, UROD, GTF2IP4, CRYZL1, PRPSAP1, ENSG00000250061, DDX19A, TXNRD1, TRIM31, IREB2, LOC101927344, ZNF180, TMEM39B, AC132872.2,
MT-ND1, MIR27A, ENSG00000259054, PRNP, ETS2, PDGFRB, ENSG00000280671, ENSG00000279673, AC108058.1, MIR1538, NFYC, MTCL2, SH3GLB1, IDH3B, NOL9, FRAT2, ENSG00000229947, SLC35H1, ENSG00000279609, TIPIN, OTUD7A, VSIR, ENSG00000249189, ENSG00000261071, SLC41A2,
YTHDC1, SNORA70, RPGRIP1, OSCP1, ZNF318, FLNC-AS1, ZNF581, LNCMB1, ADRA1B, PPP1R15A, XPC, PIP4P1, ANGPTL6, NFATC4, ENSG00000228485, CCNJL, LINC01547, AP3M1, DIAPH1, AL359710.1, ENSG00000260233, NT5C2, RNA5SP37, TRAPPC14, ZFHX3,
CYTH4, ZNF557, TAP2, SCPEP1, GZF1, ZDHHC4, PTP4A1, PPP1R16B, SENP1, AC005726.1, MADD, MAPT-IT1, SNW1, SEC24A, LOC392787, DOCK11P1, RGS9, ENSG00000274212, LINC01258, SLC43A2, SNORD46, CYFIP2, ZNF594, ING2-DT, SLC6A6,
AC009088.1, ENSG00000268790, OAZ3, ACACB, DYNC1I2, CD6, MLH1, GON4L, PLXNB2, AL392172.1, WWP1, UBE2V1P4, ENSG00000227492, PRSS16, GUF1, USP13, SRCIN1, SNORA64, TM9SF2, ENSG00000262898, ENSG00000228161, LNP1, ODAD4, CSNK1D, ENSG00000261416,
TOB1, RBMX2, INTS10, MIR181A2HG, CCDC171, MTF2, SYNGR4, CHL1, SNHG5, MMP24OS, AC092435.1, BCL7B, CYP2R1, DNASE1, UIMC1, ENSG00000188185, B9D2, ENSG00000267550, PAQR4, RIF1, ENSG00000258256, AC091212.1, ZG16, ARHGAP30, SETDB1,
FARP1, ENSG00000272969, LOC105373496, ENSG00000218582, ATM, RPL18, TTYH2, MCFD2, TMCC1, ENSG00000279035, ATP6V1H, SNAP47, ZSCAN29, TMEM175, ANXA2R, UBP1, RPL7AP74, AC078909.1, AP2A1, PALLD, AP000894.4, AC016738.1, COL6A2, DUS1L, CFAP221,
SMIM5, H2BC6, ABCC6, ENSG00000141858, SSR1, LINC02175, SMYD2, MUTYH, SLC75A1, MYB, TAF11, EXD1, ENSG00000281881, ZNF181, SYF2, EMILIN2, PMM1, F2R, NDUFA6-DT, ALG2, AKAP14, C2orf42, FLVCR1-DT, AC025580.3, USE1,
LINC02052, ARHGEF11, TRNAU1AP, ENSG00000240163, POLR1C, RNU4ATAC9P, MIR6853, TMEM127, ENSG00000259615, AL157904.1, GGA3, ENSG00000229723, MTNAP1P1, AC105105.3, SDE2, SETD4, RRP8, B3GAT3, ENSG00000258446, KLF16, ENSG00000276718, HEXA-AS1, FAM220A, HCCS-DT, RAB20,
GTF2H1, IRF5, DNAJB2, UNC79, AL596094.1, PLTP, RPS11, MRFAP1L1, CUTA, HS3ST3A1, LPCAT1, B4GAT1-DT, VPS4A, DHX57, GPR162, UCN2, EMC9, MIR891A, PCDH19, CEP162, MHENCR, TMEM121, TMEM68, AC087289.5, PSMB10,
ENSG00000230658, DHRS4, MMP7, ENSG00000203321, COPS7B, ATG2A, TBC1D12, PPP1R26, ENTPD7, ENSG00000244560, ENSG00000228624, ABI2, AC002310.2, AC022509.4, AGPAT4, MPPE1P2, RRP7BP, PARGP1, BAD, MYCBP, CHUK, AL359915.1, PIPOX, ENSG00000276494, PIGF,
AC114956.3, TMEM273, SMOC1, AP000781.1, ITGB2-AS1, DDOST, ZNF761, ENSG00000254812, ZBTB48, AC104393.1, PPP1R37, STAT4, OXTR, DDX10, ZSWIM1, TIRAP-AS1, PDXDC2P, RNU1-19P, C6orf89, SNORA18, ADAM29, DMKN, SAP30L-AS1, RAB10, CLINT1,
ATXN10, AKAP10, MRNIP-DT, PIGQ, ABHD13, GON7, RETNLB, DNMT3A, CDC37L1-DT, ACAD10, ENSG00000258539, CARMIL3, NR1H4, UBA6, SNX18, HECTD3, PPP1R3D, TDRG1, ZAR1L, SAP30L, RC3H2, CCDC43, SOCS6, TPM4, LCA5L,
AP001267.1, PALS1, ENSG00000254860, PPDPF, DDHD1-DT, NEIL2, SUOX, TMEM238, ACOX2, MACO1, ENSG00000171570, MT-RNR1, NID2, YBEY, ENC1, FAM170B-AS1, AC006116.5, ENSG00000255234, ORM2, ZNF608, FGD6, CCNB1IP1, RUVBL1, ZNF224, CASP8AP2,
TMEM230, TBC1D9B, STRBP, RPS20P29, EPB41L2, KCNK9, METTL18, SPTLC1, EMSY-DT, STOX1, COXFA4, ZNFX1, ANKRD22, SLC51B, LMBRD2, LOC107986768, RUBCN, DCUN1D1, TYMS, PPT2, CD79A, OR13C6P, ENSG00000105793, LINC02851, ACOXL,
MYO9A, GPR171, SNHG16, CNTRL, FMC1, PRR3, MIR100HG, COMMD2, RPAP3, AC026124.2, ENSG00000282996, P2RY11, BRAT1, ZSWIM8, GSTK1, SOX6, AL138831.1, RPS3AP34, EHMT2, HLX-AS1, DDN, RNU4-12P, ENSG00000275688, KLK3, ENSG00000231294,
PDS5A, AC106738.1, RPL24, AC096759.1, PEMT, DOK1, LIMA1, SAYSD1, WIPI2, ENSG00000273015, CRYGN, LINC01435, NUP160, ATP6V0D1, AC104662.2, OR52K1, SERTAD3-AS1, AC026803.2, PEX2, ENSG00000224786, MAP3K12, ZNF513, FBXO2, AL160004.1, CARS1,
GSPT1, CAPN1-AS1, RRP1B, BICD1, TTK, TNFRSF10C, PAF1, TSEN2, LSM1, ASXL1, OR2T5, HUS1, LINC02028, SLC38A2, ENSG00000233937, TMED7-TICAM2, MEX3A, MXRA8, USP8, NFYB, UCKL1, AC027644.3, CDHR1, POFUT2, MIR3667HG,
LINC02733, GCNT3, ENSG00000234663, HTT-AS, ENSG00000228507, ZBP1, PSMC5, OGT, KLHDC2, LINC01431, SCAMP1, USHBP1, ENSG00000156273, ENSG00000214581, CD248, LINC02955, CARMIL2, C12orf60, MT-ATP6, SMG1P3, KAT14, GUSBP11, RAB22A, ENSG00000255065, LRRC40,
AC099541.1, ENSG00000218261, ERI2, HMGN1, LIN9, ZNF639, TBC1D10B, ZNF442, ESYT1, AP2M1, MTCYBP45, ENSG00000234509, OR2D3, ENSG00000256843, CD58, BRIX1, ENSG00000230284, AC087752.3, TAF10, POU6F1, NRTN, TNIP2, RRAS, WDR83OS, NKTR,
RPL28, TMEM54, BTN2A2, RPL31, ENSG00000267173, ENSG00000234323, KCNC3, SCO2, RPL30P12, ZBED5-AS1, ELL2, SPTB, ENSG00000225745, CELSR2, UBA7, ZRANB3, LINC01607, NCALD, RSAD1, AC007922.1, BTG3-AS1, PEX39, HMG20B, PLP2, AL355472.2,
SPOUT1, MTMR14, ENSG00000229462, ENSG00000227969, FNIP2, ENSG00000228432, CPAMD8, ABCA4, CST3, BUD13-DT, PIGO-AS1, SLC31A1, RUNDC3A, SNX5, MT-CO2, GRPEL2, PPP1R8, GMFG, AC080013.5, RNU6-2, ENSG00000201423, STK25, MELTF, AC008507.2, IER5,
MLPH, CXorf38, AKT1, HNRNPD, PSMD12P1, SAMM50P1, AC073508.3, HNRNPA0, ENSG00000202360, FES, ENSG00000259171, UBTF, HLA-A, ARID2, ENSG00000270177, NFATC3, CASC8, ARHGAP23, AL354707.1, FHOD1, RNU6-653P, AC034232.2, TSC22D2, ATP6V1F, RXRB,
ACP1, CXCR3, LTBP4, THAP4, SAV1, NDUFB6, SHBG, ENSG00000264834, SMIM7, LOC107986277, RBM14-RBM4, RNU6-112P, COL17A1, PDHB, NOP14, RFXANK, TARS3, MED25, MIR6813, PIP5K1C, AC103702.1, COP1, PIRAT1, FAM47A, TYW3,
AC009511.2, PSG1, CAGE1, AL117332.1, RILPL2, PXK, TSPAN19, ME1, ENSG00000250666, LINC02392, ENSG00000257331, AL137060.3, ECHDC2, C11orf71, SNHG25, LILRB3, DPH6, SDHBP1, LZIC, HSCB, RHPN2, RPL10P12, ENSG00000242948, DIABLO, C8orf82,
ENSG00000266933, MEG3, CTDSPL2, CAND1, SLBP, ENSG00000204709, B3GALT6, TMEM203, AP000439.3, ZNF605, DSPP, ABALON, WDR11-DT, RAB26, GDI1, FBXW11, ENY2, MED22, H3P41, DHX29, LAMTOR2, TRGVB, AC092849.2, MAPK13, RTCA,
CLUH, ENSG00000235734, CRLF1, AL136115.1, INPP5D, RABGAP1L, FIGNL1, GPR137, CLN8-AS1, RNF135, MSMP, PRKN, ANKRD31, MGST3, CAMK4, ENSG00000203497, DBIL5P, ENSG00000279602, KCNK4, NRXN2, DOCK8, IKBKB, MCF2L, DENND6A, CCDC6,
RNU6-563P, KIAA0586, MAOA, ZNF749, CFAP69, FGGY, TM2D2, MTCH1, FASTK, ANKRD36B, CFAP251, ADAR, ZNF430, ADAM8, ENSG00000245750, EDC3, CYC1, SRSF9, FOXN3, MAP4K2, ING1, ATPSCKMT, C18orf54, NR1H3, C12orf74,
ENSG00000249494, PSMB8, ENSG00000261459, AC021785.1, H4C1, LRRC37A3, MALSU1, CKAP2L, AEN, ENSG00000254692, PADI4, VIPAS39, ANKRD13A, TIGAR, DTHD1, ENSG00000239392, KRAS, FBXO34-AS1, LGI3, GARIN5A, ABCC10, ODC1, RNU6-1123P, LOC105370764, AP002008.1,
HARS1, JUND, ID2, ENSG00000258411, LIPT1, PARPBP, DCTN2, ZNF552, ENSG00000212978, ITGB7, SACK1A, CDCA4, KIFC3, PEX1, ZSWIM9, ATP5MF, MIR4513, TRMT44, NPFFR2, PRR12, DENND4A, TBL3, TRBC2, INHBB, NAPSB,
IGLV2-8, MIR146B, FUS, C11orf65, SPCS3-AS1, AK4, TMEM123-DT, OR4C9P, MIR4669, DOCK10, PTK7, TRMT2A, NSMF, AZU1, TAGLN2, SFTA2, ACP2, ZNF654, AC090115.1, NUCKS1P1, ETFRF1, NOP58, DNAJC27-AS1, TCEA1, KCNIP4,
GAS6, TCF3, MYO5B, FAM88B, BRCA2, MID1, AC012615.1, BLCAP, HYOU1, ENSG00000228004, PRPF39-DT, DNAJC27, EIF3I, ZNF573, UBE2S, PIAS4, ADGRB3, SFR1, OR5B12, ENSG00000262831, KCNB2, TLCD1, NFYA, FPR3, RRP12,
NKIRAS2, SYNE1, ARHGAP28, THBS3, SMYD4, IRF2BPL, AC011445.2, INTU, AC084018.2, RNU2-28P, FUT4, SERINC3, APP, ZNF451, SLC9A8, ENSG00000240006, AGAP3, TYW1, NSMCE1, RBM26-AS1, MAPKAPK5-AS1, AK6, ABHD11, NUP37, PRKD2,
ROM1, PPAN-P2RY11, TBX6, LONRF1, AP001363.2, IPO9-AS1, AL137224.1, AC254562.3, MIR649, ENSG00000254240, INTS9, RPUSD3, GMDS, ENSG00000254610, SAP30-DT, ENSG00000276116, AC004597.1, LOC101927410, AQP9, KRR1, FIG4, ENSG00000215878, NIBAN1, TRMO, PMEL,
AP000915.1, PCNT, MANBA, SYCP2L, PAIP2B, RIPK4, ACVR1C, CCND1, GALNS, RNF103-CHMP3, TRAJ31, NUP42, ENSG00000232375, H2AC11, NSMCE1-DT, ABCA5, DST, LYRM7, RILPL1, CLTB, ENSG00000268564, LIFR, ATP1B2, SH3RF1, RNASEH1,
COX16, LOC101929408, NOD2, AC027031.2, NDUFA9, CCDC91, PRKCQ, ARL2BPP10, AC005225.2, GALNT14, RALGDS, SLC37A4, SH3BP5L, SNORA73B, EPM2A-DT, AFAP1-AS1, KLHL22, ZNF121, TSLIG2, BORCS8, HMG20A, CABLES2, AMPD3, PANO1, KDM6A,
TMEM165, NWD1, FOXP2, ECE1, DDX11L10, LRP12, P4HA2, APEH, IRF2BP2, ENSG00000268107, RGS3, VARS2, HTR5BP, ENSG00000224129, SESN3, THAP7, UBE2B, TAF9, ERLIN2, SLC4A1, ZNF554, EXOC1, POLD3, COIL, TENT5C-DT,
WDR36, ZNF767P, AP003119.3, GPR18, UGDH, PIGV, EDEM2, GREB1, ANKRD17-DT, LINGO1-AS3, MRPL9, C9orf85, ENSG00000249334, LINC01128, ENSG00000273341, TUSC2, UBQLN4, RTCB, UTS2B, HIST1H3B, RN7SKP136, ZBED3, CHPF, CPS1, CLDN7,
SEMA4B, RPS6KA2-IT1, ERCC6L2, NUP58, CIP2A, AL645941.3, NINJ1, PRIM2, C21orf91, TET3, AC091564.2, CDCA2, ERICH1, ANP32A, NBPF25P, CNGB1, RARS2, NDUFB1, RAB11FIP1, KIF4A, SYNPO2L, ELF4, ZNF268, PEX7, LIMS1,
AC010336.1, SLC35F5, ENSG00000279063, SNX3, KIFC1, ALPK2, HHIP, ALG13, KCNG1, VARS1, HEY1, LOC105370969, SUSD6, HTT, ABR, PER2, ZFP2, IDE, ETV3, MT-TS2, TSLIG1, UBN2, ENSG00000233483, LOC124904715, DSCAML1,
NPC1, HDAC3, WSB1, TLCD3B, APBA2, ENSG00000271547, TRIP6, ENSG00000226659, CEP164, AKAP13, HSPA4L, COX20, ENSG00000236269, RPS15AP37, TNFRSF13B, CDK1, DHRS7B, COPS8, STX11, EEPD1, IBA57-DT, ZNF397, LOC124906194, ATP13A1, ZCCHC7,
AC005618.1, ZNF184, PRR14, ZBED5, TTBK1, THY1, ENSG00000256825, NR2C2AP, VCP, AC016773.1, PARAIL, LMNB1-DT, SPIC, SESN2, ERVFC1, CPA5, LPGAT1-AS1, PCDH9, MDN1, PHTF2, RABGGTB, CYB5A, HDLBP, SHC1, UPF3A,
OR2G6, CSTF3, PPIL6, AC064836.3, FAM168A, AL138995.1, CETN3, PHF6, MARK3, MYOCD, IFT74-AS1, LINC02753, RB1-DT, RHOQ, SEMA4A, RBM28, AL512408.1, WDR25, SREBF2, PIH1D2, HSD17B7P2, NPAT, MYO5C, ENSG00000232098, CD22,
FADS3, SLC19A2, LIPH, PTGES2, NME7, BIVM, LINC02328, MIR4482, POLE, SBNO1, RGS1, DYNLRB1, ZCCHC9, ARHGAP40, COA4, LGMN, AL691403.2, TDG, CDHR5, IKBKE, TMEM216, FBXL12, RHBDL3, COQ5, AKIRIN2,
CCR1, RSRP1, LINC02963, ENSG00000267228, ENSG00000259066, PORCN-DT, SERP1, TRMU, F12, MACROD1, HLA-DPA1, ENSG00000257327, BAZ2A, HAS3, HMGCS1, GPNMB, FTO, MIR6760, DCTPP1, AC025766.1, METTL2A, ENSG00000280022, MAN2B1, MCTP2, IER2,
RPIA, DYNC2H1, HEATR6, ENSG00000225506, MYL12B, SNORD1C, CHMP5, WHRN, MCEE, AC006450.1, LINC02614, RPL18AP2, PRDM10, MRPS22, AC008149.1, HNRNPUL2-BSCL2, DNAAF5, TNFRSF21, PPP1R12A, SAG, EFNA5, KIAA1210, EIF3H, CNOT11, ENSG00000251151,
AP1B1P2, RNA5SP493, MT-ND6, NEU4, AC105020.6, ADAT2, RNVU1-26, LINC02901, KLLN, ZG16B, STK26, KCNMB1, ENSG00000233454, EMX2OS, ATP5MJ, AL034428.1, ENSG00000247735, ENSG00000272721, RAD23A, MXI1, ENSG00000223635, TMEM14B-DT, RPL12, GRB10, DCST2,
DRG2, AFF4-DT, ENSG00000186854, PRANCR, TRIP4, ENSG00000257135, ARAF, BST2, EIF2B1, AHDC1, SNORD13, TRAM2-AS1, ZNF800, SUGCT, SHLD1, ZNF213, IFI35, TMEM106A, RNU6-1294P, COL9A3, MAB21L3, LOC105374971, AC093503.1, FRMD4B, C2CD2L,
TWF2, ORC1, CA5B, CERT1, DNAJB6, AL358473.1, AL353801.3, ATP5ME, VEZT, NBPF12, SLC52A3, ZNF529, PSME4, ENSG00000266969, MIR6868, RAC1, ENSG00000167807, GLA, PRADC1, ENSG00000259060, PAK4, MORN5, POGLUT3, PRDM16, PURA,
MRPL3, AL022341.2, HSD17B14, AL109614.1, QSER1, ANKS1B, OVOL1-AS1, KAT6A, ENSG00000280053, AC013565.3, RAB43, SYT8, C9orf78P2, POMK, ENSG00000261215, GREM1-AS1, SUGP1, TMEM266, GTPBP4, HIF1AN, INPP5A, H2AC8, FMNL2, CRTC1, AC005785.1,
AC020558.1, MIR99AHG, CDK16, PPIAP68, AL021878.2, LINC01169, RIN1, PCYOX1L, FMO7P, TRIM39, STT3B, SUCLA2-AS1, MBNL1, NDUFAF6, CBX3, GBP2, ALKBH6, ENSG00000186184, MYLIP, ZNF7, MIRLET7G, AC004771.3, PHF5A, SSBP1, HTR2A,
ABTB1, ZBTB44-DT, SSU72, SLC51A, VTRNA2-1, NAPSA, GEN1, SLC35F3, ENSG00000270761, ENSG00000234174, JMY, DHFR2, COQ10A, SLC25A20, CFAP276, KLHL2, ESPNL, ENSG00000234535, TAC1, RAC2, RPP38, BRI3, S1PR4, DRAP1, MIR3188,
UBE2T, ATP5MC2, AL592166.1, GPCPD1, B4GALT2, AC012366.1, ARFIP2, RHOT2, EDAR, BAZ2B, ENSG00000259669, ENSG00000281267, LINC03143, LOC124900352, DPY19L4, SMG6, TNS2-AS1, CCNE1, RGP1, PITPNM1, EREG, NCOA3, FOXP1, TMEM39A, MEIG1,
FMNL3, COMMD10, AP1S3, GATAD2A, ATP13A3, QTRT2, PIK3R6, ZDHHC2, ENSG00000230637, NEIL3, HSPA1L, AL160408.3, SLC35B3, ENSG00000238164, TMEM272, GSDMA, RPGRIP1L, LLGL1, KTN1, ZNF763, LACTB2, ZNF256, NSMCE2, APTR, ENSG00000267340,
XKR6, PATJ, ENSG00000252139, CDK19, ENSG00000275559, SAMD12, SYT17, NUMBL, CPEB2-DT, AP000593.3, AC006487.2, SNORA56, FLCN, NCR1, ZNF252P, PCGF3-AS1, ENSG00000176700, ENSG00000278922, DNAAF19, SSU72-AS1, DTYMK, ENSG00000259238, ENSG00000263585, SPG11, AL136361.1,
C12orf75, ENSG00000228262, AS3MT, SLC24A1, GSTO2, LINC02029, ARRDC2, TIMM23, ENSG00000271727, ENSG00000227946, ENSG00000279352, IZUMO4, RNPC3-DT, DZIP3, TMEM245, FAAP20, MIR567, CASP7, PSTPIP1, LINC02299, MLST8, CMPK1, MIS12, ENSG00000214106, AC068205.2,
ANLN, LSM2, WWC1, MAPK14, CAD, METTL14-DT, MIR4512, TM4SF19-AS1, ERCC5, IFI6, AOAH, PSD3, AC064807.3, AC008608.2, ZNF322, DCBLD2, CSPG4P13, GINS3, MIB2, ZNF175, RPL31P5, RNU12, ARHGAP32, TRIM16L, PTGES2-DT,
ACSS2, XPO4, PARP10, LINC01091, PIK3R5, ENSG00000259132, NRP2, ANKRD13C, AATF, AMBRA1, MACROH2A1, STARD3NL, ENSG00000269181, TAGLN3, TPRG1, PES1, AC011498.1, HAUS2, ST3GAL6, RPS6KA2, DDX11, EMC2, CLEC2D, ZNF550, NASP,
WNK3, DDX21, EDDM3A, KRT40, CPLANE2, ENSG00000260735, ENSG00000257800, PHLDA2, TMEM209, FRMD6, ABCE1, RAB28, ENSG00000280331, AC120024.1, PPA2, ENSG00000212395, NPLOC4, LINC03011, COPS4, AC010319.5, ZNF688, ZSCAN26, TTL, RHEB, HDGFL2,
ENSG00000256837, FAM171B, WIPF1, BCL9, RMDN1, DNM1, NOA1, NUTM1, RPL23, LTA, APBB3, MARCOL, ENSG00000261067, GMIP, MAP2K2, AC026333.3, SHFL, ZNF718, ZMAT5, MAPK10, RAB5C, SDC4, RGS10, FYN, SRD5A3-AS1,
TMED9, SPRTN, SLC38A1, YAF2, RN7SL679P, UCHL5, KIAA1143, CCNK, MIR3679, ZNF232, ENSG00000254064, EDF1, SENP3, ENSG00000235790, AC012306.2, PHTF1, LINC01695, KRTAP9-8, TRGV7, RNU6-44P, AL136146.2, ENSG00000279259, ENSG00000234233, BTK, LOC124904890,
DPY19L2P2, STC2, NDUFA10, TMEM69, FCGR2A, PAXBP1, AC079610.1, ZNF280D, ELP4, FUCA2, CILP2, CTDP1-DT, STARD8, APOD, ENSG00000203546, SRP9, ENSG00000111850, AC023389.1, ENSG00000214796, ENSG00000253669, GRAMD2B, MRPL34, LINC00471, RAD54L, SLC7A6OS,
POLR2I, DIO3OS, TPD52L2, TRAJ14, GINS1, SCD, TSSK6, GPR148, SIN3B, HIBCH, ATP7B, ENSG00000275871, PACS1, ENSG00000234816, TOX4, CALHM6, BNIP2, FERMT1, ENSG00000248660, ENSG00000226822, PRKAR1A, MRPS11, ENSG00000204791, DHX16, TUBGCP6,
UXS1, SRSF10, PPP1R3B, ARL2BP, NANS, BNIP3P45, RUFY4, RAB5IF, BNIP5, MIR638, RAG1, ENSG00000130703, POLB, LTBR, FNBP4, HAAO, NDUFB2, NUMA1, KPTN, RWDD3, LEKR1, HSD17B12, C12orf43, TPST2, CLN3,
ADNP2, TSACC, LOC124904812, ENSG00000248884, ITPA, NAA25, CD83, ZNF566-AS1, ASNS, ZNF503, LCP2, IL18R1, E2F5, CHKB, RPL13, NANOS3, MOB4, LOC124904695, ENSG00000254887, FRS2, PICALM, ALG11, DIPK1A, RNU4-1, NDUFS6,
ENSG00000281523, PDLIM1, ENSG00000225603, ARHGAP45, FYCO1, H1-4, ZNF699, TP53INP1, RPRD2, RAB9A, ENSG00000283236, ENSG00000253930, ENSG00000232412, SMIM35, UBXN6, ZMYM1, ROPN1L, TADA1, GRASLND, TADA2B, RPL17, LOH12CR2, MED6, SCAI, CREM,
THG1L, PDCD11, AP001189.4, RNU7-200P, B4GALT7, APBB2, ENSG00000274915, KRT13, ENSG00000283176, ARK2N, AC125494.2, RBM27, AL133268.3, ENSG00000279396, PPP1R16A, OBSL1, SUGP2, RABL6, ANAPC2, ENSG00000278484, SLC60A1, SRSF11, SPAST, ENSG00000279086, EEF1B2,
XPO6, DIAPH1-AS1, PMS2, GUSB, AP1M1, TICAM2, PAFAH1B2, PTGS1, AC073896.4, MON1A, NRL, DCUN1D3, SHMT2, ZFAND3, ENSG00000188646, CYB561, BRME1, H2BW2, MRPL17, CDC14A, NABP1, AC066612.2, KANK2, SACM1L, HIF1A,
TRIM46, ENSG00000228350, AC104758.5, AL135905.1, NAV3, ICAM3, MFSD11, ADGRA3, BUB1, NME1, FUBP3, QPCT, FZD2, AC131235.3, LIPT2-AS1, FSTL5, TNS3, EMC6, MSI2, LCA5, ENSG00000248693, EVI5, RNA5SP242, ENSG00000260430, MAP1A,
GCH1, APOBEC3B, ENSG00000279462, ZNF329, ZCCHC8, LMBRD1, KRT73, IFNG-AS1, EEIG2, SRCAP-AS1, HIPK3, EVA1B, POM121, RNASET2, GMPPA, MC3R, ENSG00000278880, XPNPEP3, ARHGEF10L, ENSG00000265118, TAPT1, NPM1, NSMCE4A, GNL3L, ENSG00000268889,
B3GALT9, FBXL9P, TMEM242, RNU6-951P, ENSG00000226025, MIR152, SMC1A, RAB3C, PBRM1, C5orf63, TRAJ27, HR, CCND2, AC036222.1, FTL, AMMECR1L, HERPUD2-AS1, OTUD3, TCP1, ATP5PO, ENSG00000279550, TMEM164, SNHG3, NAA80, AL031733.2,
RXFP4, SBF1, COL4A2-AS2, ENSG00000227133, C14orf119, RAB3D, MIR7976, TACC1, FXYD3, CA5BP1, AC022364.1, SLC9A9, DMTN, ITGAX, TCF4, AC104506.1, SUPT16H, BICDL2, Z98742.1, NAA16, FAM174B, ZNF213-AS1, LINC02166, FGF14-IT1, IKZF3,
CFAP20, NOL4, TSPO, PCDH17, C15orf61, FBXO43, ENSG00000281348, HSD17B11, TMEM53, NFAT5, RPL5P16, UQCC3, RN7SL340P, UBN1, ZNF354A, ENSG00000260101, AL451137.2, TMEM38A, RAB5A, KBTBD11-OT1, ENSG00000145979, DPH3, ENSG00000218313, GRIPAP1, FGD5-AS1,
RIC8B, RNY1P10, SGO1, ENSG00000253335, AC005692.2, MTRF1L, RNA5SP500, ENSG00000251162, COPS9, PDLIM2, AC073964.1, CCR7, NAV1, ENSG00000251445, ATP1A1-AS1, GMEB1, MIR6876, STEAP2, NEAT1, MOSPD1, ZNF222, IPO4, CAPRIN1, LMNA, ABHD17A,
ACE, PRR5L, RPL17-C18orf32, CCDC38, HNRNPL, PRKRA, GALNT6, LITATS1, ISL1-DT, ZBTB10, SEMA4C, IGLV8-61, MPZL1, STXBP5, ENSG00000230607, ZNF33A, COX10-DT, SKA2, EIF3A, ENSG00000187534, PPIH, C19orf12, MT2A, TIPE2, ENSG00000224318,
APOL6, SNRPA1-DT, KBTBD6, PSMA5, ENSG00000274086, DDR2, AC009097.4, TMEM82, TAX1BP1-AS1, MAK16, KLF7, SLC6A9, ALOX15P2, ENSG00000279641, CEP55, AL121612.1, MRPL52, CBY1, ZNF687-AS1, ARID5A, RNU2-2, ENSG00000228288, MND1, TARS2, VASN,
RWDD1, TRAJ41, ENTR1, CARHSP1-DT, EPM2AIP1, COMMD6, CCDC97, SPRR2D, TSPAN9, TSPAN12, GSK3A, LCMT1, ENSG00000236928, ARC, USP49, VMA12, GLO1, MBP, MIR4672, FNTB, AC023509.3, CYRIA, ADHFE1, ETNPPL, CEP57L1,
ENSG00000142539, ADD1, MYOCOS, EEFSEC, ZDHHC13, EXOSC6, AC018730.1, RIPK1, UBXN2A, BTRC, BCL9L, GARRE1, ANKRD6, INO80C, PNPLA6, ZNF316, EXO5, HGS, ENSG00000257839, ENSG00000261575, CEBPB, PFDN5, RPSA, FRG1CP, ENSG00000264193,
MIR3124, ENSG00000233672, SETD2, SPATA31H1, MIR6090, NDUFB3, MACC1, SEC61B, RUMY2, LRSAM1, ARHGEF19, AC010325.2, RPA1, PGK1, ZNF92, DCTD, AC003991.1, MYL5, RIOK1, AP002856.3, COX8A, RANGRF, TMCO6, ENSG00000279981, ZNF776,
CIDECP1, HCP5, ZNF285, ZNF790, RORB, WWTR1, MT-TC, TMEM37, ENSG00000213204, ZNF382, NCKIPSD, SEC22C, CHCHD7, ENSG00000252719, RPL23AP65, GATA6-AS1, ENSG00000273269, TMEM171, EBPL, NHERF1, FLJ30679, ADGRE1, ENSG00000262222, LOC124904613, ENSG00000218596,
LOC124904687, PTMA, BCL2A1, SLC15A3, CD37, H2AZ2, FSTL4, PPIL2, CYB5R1, CCNG2, ENSG00000249786, IQCC, TRPV2, CACNA1D, ORC5, LINC01893, PRMT2, VRK1, PRORP, DEPDC4, DOHH, ZNF785, PICART1, AJM1, ENSG00000267786,
RAP2C-AS1, HROB, PPFIA3, RHOV, TMEM63B, ARMCX5-GPRASP2, NOL8, ENSG00000181741, HSPA1B, TEKT5, NDC1, AP5S1, ENSG00000206828, AL513412.1, FKBP3, MRPS18C, POLR1HASP, RPL8P5, AC136475.5, LOC101929566, AL390760.1, CDK6-AS1, RNU6-777P, ENSG00000271040, ENSG00000278911,
TCP11L2, CEP120, CS, KMT2E, ENSG00000267582, FRS3, MXD4, DCDC1, TSR2, DTWD1, RSPH3, RNASE8, PRR7, DFFA, TTI2, LINC02227, AL358933.1, AC114803.1, ZNF541, ENSG00000253618, TAMM41, CLN5, SRC, SPG21, TBC1D22A,
LGI4, RTF2, GLB1L, ACTR3C, SLC25A27, AC121761.2, TAF6, PIK3CD, FBXO17, TMEM237, ING5, TRIM32, DPY19L3, ZNF321P, CTDP1, BMPR2, DNM2, HRAS, ALDH6A1, MTFP1, SUB1, STX17, RPL32P27, LINC02321, AUP1,
LINC03009, TSKU, DNAJB13, APEX2, RNU7-1, JUN, WEE2P1, RWDD2A, RAPGEF6, LOC101927572, COQ3, UBXN8, PPID, AJ009632.2, DTNA, EIF2S3, WARS1, HHIP-AS1, NMRK1, ZNF8-DT, AFAP1, TMEM260, AL157762.1, ENSG00000240404, IQUB,
CCNQ, USP7-AS1, DERA, RESF1, RNF25, SAR1A, MIER2, FAM90A1, DRAM1, AC009403.2, TMEM222, ZNF8, CHD6, ZNF780A, MIR15B, UACA, GAPDHP53, FAM174C, EPS15-AS1, TLE5, ZNF211, SINHCAF, NLRP1, HTRA2, SPEF1,
NGDN, SRFBP1, MRPL4, GET4, GAPVD1, AL162426.1, CNTNAP1, ENSG00000272273, SLC12A8, CABYR, SEPTIN1, NT5C3A, ENSG00000249738, MEGF10, ZNF607, SHPRH, TTC12-DT, DOK4, TMEM114, SEPSECS, COA5, DRAM2, MAGOH, LSS, KNOP1,
MARS2, SPRYD7, CHROMR, MTOR, PRSS53, SLC36A3, FBXO6, TMTC4, METTL14, NFATC2IP, SRF, PIMREG, ENSG00000237380, SYBU, C16orf46, TMEM102, MST1, PPM1A, KIF19, RAC1P7, TRAJ24, AC104521.1, IGSF21, KIDINS220, SNHG15,
FKBPL, ENSG00000196295, BAIAP2L1, NDUFV1-DT, CHI3L2, RNU6-611P, ARIH2, TSC22D1, NSL1, TCF7L2, MPRIP, ENSG00000244879, MSTN, DARS1-AS1, HNRNPA1P49, PRDX6, AP001063.1, UBE2E3, MYO1A, ENSG00000141979, TSSC4, B4GALT6, CFAP298-TCP10L, C17orf58, UPF2,
AL133445.2, ENSG00000004866, BMERB1, AC008750.5, R3HCC1L, WFDC5, EPC1-AS1, ENSG00000256262, ENSG00000250886, KIF1B, UBQLN1, MEAF6, AC005841.1, WASL-DT, DAG1, AC004839.2, NOX1, ZNF282, PAX6, ENSG00000258569, COL16A1, LOC100289230, ENSG00000169093, RABEP1, RTRAF,
RNF130, AC104472.1, AC087239.1, EDEM1, AC074286.1, TNNI3, MRPS14, MYCBP2-AS1, FARS2, SMAP1, PHC3, MRPL51, ENSG00000278983, LOC100533729, RPL31P32, ENSG00000229201, CTSA, AIFM1, SEMA3B, SIN3A, ENSG00000229388, CTSK, AC005606.2, PCOLCE-AS1, ENSG00000260498,
OR5C1, MUC1, HEXB, CSRP2, CRIP3, HBM, AC012555.2, ZNF518B, PELI2, ZFC3H1, RSPH14, PRPF40A, CSRNP2, ZNF70, FBXO25, ENSG00000205971, RND2, HMGN4, PIGP, PSPC1, BATF3, LBR, PINK1, KRABD2, ARF6
